YY1 (YY1 transcription factor)
Homo sapiens, ChEA3 tissue library, urinary

Content: genes co-expressed with the factor in samples of this tissue

Co-expressed genes (300):
INSM1, RPL4P5, KIF26A, ZNF282, SMIM45, URB2, AC003006.7, MNX1, LRFN1, ZC3H4, FSCN1P1, ZNF536, RP11-424C20.2, ZNF574, NPM1P14, PHB1P11, TUBBP1, EPHA8, MAPK8IP2, RP11-2C24.5, AC093698.1, PRRC2A, ZNF598, FOXO3B, ISL2,
SKI, PBX2P1, AC002069.5, RP11-627K11.1, NBPF17P, HMX1, FOXD1, SOCS7, CTD-2375G15.1, KMT2B, SCAF1, FOXB1, FKBP4P6, CASKIN1, ZNF703, RP11-578F21.10, EEF1A1P2, FCGR2A, FEM1AP2, SLC25A1P3, TUBB8P4, GAPDHP2, RPL27AP5, P2RY11, PKD1P6,
GBP1P1, KCTD15, PKNOX2, RPSAP46, EEF1GP5, GJD2, CTD-2571E19.3, RPS26P28, EEF1A1P8, NBPF25P, CTB-33G10.1, RP11-90H3.1, SUV39H1, EIF4A1P7, ACTBP8, LRP3, GBX2, TCAF1P1, NXT1P1, AC037459.4, TLX3, PRR12, RP11-12D5.5, ADIPOR1P2, MBD3,
METTL8P1, AC009299.5, RP5-1107A17.2, FAM90A14, HASPIN, AJM1, LMTK2, ETF1P1, RP11-125H8.1, ESRRAP1, SCAND3, H2AC3P, AP000354.2, RP3-347M6.2, RP11-254A17.1, RPSAP4, ATP1A3, MAZ, SDK2, HRK, HSP90AA2P, ELK2AP, AC003002.4, PRELID3BP6, CCDC166,
RPSAP2, DNAJB5P1, FBXL19, RPL7P54, RBM20, BICC1, RPS2P6, SKOR1, NF1P5, HMGB2P1, TNRC18P3, RPL3P8, RNPS1P1, AC012354.8, RP11-710M11.1, FMR1, PHB1P3, RP3-337H4.6, PARP1P1, HSPA8P8, RP11-206P5.2, HNRNPCP6, RPL7AP73, RP11-476M19.1, RPL9P18,
KCNJ4, SAMD1, ZBED4, BRD3, RPS7P1, PRR18, LMTK1, ARHGDIA, HOXA11, BCOR, TWNK, LHFPL4, ZXDA, PAICSP6, RP11-528A10.1, TBPL2, KRT18P17, NPTX1, RCC2P7, RPS2P48, NTN3, RP11-561B11.1, E2F1, GNG13, FOXE3,
GJC2, CEP57L1P1, MAP3K10, NOXO1, CHERP, CERS1, HIC2, PHF13, CTB-88F18.2, PROB1, GTF3C4, TUBBP10, AC103564.6, TMEM105, ADNP2, TMEM200C, GSC2, AC006538.4, XRCC3, BEND3, KIF4B, RP11-889L3.1, RP11-289I10.2, CAPN15, RP11-454K7.2,
HERC2P10, HSP90AA4P, ZIC2, CDC42SE1, RAB39A, BAK1P2, RP11-274J2.1, HCFC1, RGS9BP, RP11-41L14.1, HMGB1P48, RPL7AP30, FAM90A5, ZNF687, SETP14, TUBB8P8, BCORL1, RSPH6A, YAP1P1, MIEF1, ERICH3, SP9, MED26, SETD1B, HNRNPLP2,
KSR1P1, DUS3L, TLE3, MAP1S, SPEN, FKRP, RP11-335F8.2, RP1-309K20.6, JPH1, PELP1, EDC3, SBF1, KLHL11, PPP1R26P1, BTF3P4, ABHD17AP5, AFG2B, ARMC5, MKNK2P1, POLD1, RPL13AP25, LRRC47, NKX2-4, FZD9, RP11-278L15.6,
CHCHD2P6, ZNF646, MKRN4P, TCF3, JPH3, CDC20P1, NOC2LP2, SPHAR, SETD1A, FNDC8, RP11-144L1.8, ZNF142, FASTK, RP11-545M17.3, XRCC6P5, PRR7, CIC, SH2B2, CTD-2033A16.2, RP11-395C17.1, RBM10, RPL6P27, WIZ, FBRSL1, RP11-227D13.2,
RP11-778D9.4, RPL5P1, NOP56, TNRC18, PAK4, E2F2, CTU1, DOT1L, RP11-14K2.1, ZNF807P, DAXX, TAF5L, CBX6, RP11-293B20.2, KRT8P7, GGN, HNRNPFP1, IGF2BP1, RPS2P52, RP11-261C10.8, DRD4, ATF4P4, KBTBD6, GTPBP3, GPSM1,
UTF1, MANEAL, FBXL14, EIF4A1P1, RBM15B, CBX2, RPS2P45, RP11-439L8.2, RP11-621H8.2, NOC2L, BSN, KDM5C, XRCC6P2, GUCA1B, NLE1, DHX30, ZNF787, GEMIN4, HRC, FOXD3, SLC35F1, ATP5F1AP3, CHCHD2P11, GDF1, DHX37
